phosphatidylinositol-3-phosphate binding (GO:0032266)
Rattus norvegicus, miEAA, GO Annotations indirect mature

microRNAs (1):
rno-miR-24-3p
